# metoprolol

Organism: Homo sapiens
Source: Harmonizome dataset GeneRIF Biological Term Annotations
Set type: biological term
Association: gene-biological term associations from literature-supported statements describing functions of genes
Measurement: association by literature curation

A propanolamine that is 1-(propan-2-ylamino)propan-2-ol substituted by a 4-(2-methoxyethyl)phenoxy group at position 1. (Chemical Entities of Biological Interest Ontology, CHEBI_6904)

Genes (8):
ADRB1, CRP, VEGFA, ADRB2, GRK4, UGT1A1, CYP2D6, GRK2
